Gene list: signal transduction in absence of ligand
Species: Homo sapiens
Database: Harmonizome dataset GO Biological Process Annotations 2015
Description: A series of molecular signals initiated by the absence of a ligand or the withdrawal of a ligand from a receptor. (Gene Ontology, GO_0038034)
Link: http://amigo.geneontology.org/amigo/term/GO:0038034
Set type: biological process

Genes (36):
- CASP3 (caspase 3)
- BAK1 (BCL2 antagonist/killer 1)
- FOXO3 (forkhead box O3)
- IL1B (interleukin 1 beta)
- BCL2L2 (BCL2 like 2)
- ITM2B (integral membrane protein 2B)
- CASP2 (caspase 2)
- IL1A (interleukin 1 alpha)
- ST20 (suppressor of tumorigenicity 20)
- FADD (Fas associated via death domain)
- BOK (BCL2 family apoptosis regulator BOK)
- LCN2 (lipocalin 2)
- GSK3A (glycogen synthase kinase 3 alpha)
- CASP14 (caspase 14)
- MOAP1 (modulator of apoptosis 1)
- FAS (Fas cell surface death receptor)
- BCL2A1 (BCL2 related protein A1)
- KITLG (KIT ligand)
- GSK3B (glycogen synthase kinase 3 beta)
- NGF (nerve growth factor)
- BCL2L10 (BCL2 like 10)
- MCL1 (MCL1 apoptosis regulator, BCL2 family member)
- BAD (BCL2 associated agonist of cell death)
- BCL2 (BCL2 apoptosis regulator)
- IL2 (interleukin 2)
- MKNK1 (MAPK interacting serine/threonine kinase 1)
- BAX (BCL2 associated X, apoptosis regulator)
- MKNK2 (MAPK interacting serine/threonine kinase 2)
- IGF1 (insulin like growth factor 1)
- BAG3 (BAG cochaperone 3)
- IL4 (interleukin 4)
- BCL2L1 (BCL2 like 1)
- EYA2 (EYA transcriptional coactivator and phosphatase 2)
- ERBB3 (erb-b2 receptor tyrosine kinase 3)
- ITGAV (integrin subunit alpha V)
- BCL2L11 (BCL2 like 11)
